Organism: Aspergillus nidulans FGSC A4
Source: Gene Ontology annotations
Aspect: cellular component
Evidence codes: IBA biological aspect of ancestor

Genes annotated directly (3):
- ANIA_00347 (Rab family GTPase rabE): is active in, IBA
- ANIA_05106 (Rab family GTPase rabT): is active in, IBA
- ANIA_09072 (Rab family GTPase rabF): is active in, IBA

GO term: recycling endosome
An organelle consisting of a network of tubules that functions in targeting molecules, such as receptors transporters and lipids, to the plasma membrane.
Identifier: GO:0055037
Synonyms: endosomal recycling compartment
Parent terms: is a endosome
